# distal arthrogryposis type 7

Organism: Xenopus laevis
Source: Alliance of Genome Resources disease annotations
Evidence codes: IEA electronic annotation

A distal arthrogryposis characterized by inability to open the mouth fully and pseudocamptodactyly that has material basis in heterozygous mutation in the MYH8 gene on chromosome 17p13.1.

Associated genes (1):
- myh8.L (myosin, heavy chain 8, skeletal muscle, perinatal L homeolog): implicated via orthology, IEA based on MYH8 (Hsa)

Identifier: DOID:0111603
Synonyms: DA7; Dutch-Kentucky syndrome; Hecht-Beals syndrome; Hecht Syndrome; inability to completely open mouth and short finger-flexor tendons; trismus-pseudocamptodactyly
Parent terms: is a distal arthrogryposis; is a autosomal dominant disease; is a syndrome; is a Trismus; is a Multiple Abnormalities
